Organism: Drosophila melanogaster
Source: FlyBase phenotype annotations (phenotypic class, or the anatomical structure affected)

Genes whose perturbation gives this phenotype (284):
- 2D5 (2D5): 2D5<2D5> (somatic clone) PMID:12702686
- 2F26: 2F26<unspecified> (ectopic, somatic clone) PMID:12702686
- 3R-C (3R-C): 3R-C<3R-11> PMID:9136017
- abt: abt<1>
- ac: ac<Hw-49c> PMID:1980740; ac<Hw-49c> (precursor) PMID:9753679
- Adv: Adv<1> (ectopic) PMID:12502252; Adv<1>
- aos: aos<hs.PSa> PMID:10747059; aos<p1e20> PMID:8026629; aos<hs.PSa> PMID:8812105; 2 more
- ap: ap<e>
- Apc2: Apc2<N175K> PMID:11862214
- ash2: ash2<I1> (ectopic, somatic clone) PMID:15371308; ash2<S112411> PMID:15371308; ash2<S112411> (ectopic) PMID:15371308; 1 more
- asRNA:bsAS: asRNA:bsAS<KO> PMID:33370262; asRNA:bsAS<KO> (ectopic) PMID:33370262
- ast: ast<KG07563> (ectopic) PMID:16648592; ast<1> PMID:28305413
- aux: aux<L7> (ectopic) PMID:17179082; aux<I670K> PMID:16682530
- ave: ave<108V> (somatic clone) PMID:16600911
- b (black): Adc<b-1>
- B4: B4<k01405> PMID:9491068
- babo: babo<Q302D.UAS> PMID:18820452
- bai: bai<1> (ectopic) PMID:15327786
- Bap170: Bap170<Δ65> (ectopic) PMID:18573871
- ber: ber<1>
- bi: bi<1> (heat sensitive) PMID:18171611; bi<D11> PMID:9108065; bi<1> PMID:8599120; 2 more
- bk: bk<1>
- bkl: bkl<1>
- blo: blo<V99> (ectopic) PMID:9755209; blo<V99> (cell non-autonomous, ectopic, somatic clone) PMID:9755209
- botv: botv<103> (somatic clone) PMID:14998928
- Bre1: Bre1<01640> (somatic clone) PMID:15691768
- brk: brk<F124> (ectopic) PMID:10727857; brk<M68> (ectopic, somatic clone) PMID:15073155; brk<GM> (somatic clone) PMID:24086079
- BRWD3: BRWD3<Δ10> (ectopic) PMID:16094372
- bs: bs<14> (ectopic) PMID:21215259; bs<13> PMID:7956840; bs<A48> PMID:1903118; 31 more
- Bx: Bx<hdpR590> PMID:10862744; Bx<hdpR590> PMID:10488342; Bx<MS1096> PMID:9744867; 1 more
- Cam (Calmodulin): Cam<3c1> (ectopic) PMID:9409836; Cam<8t> (ectopic) PMID:9409836; Cam<4c1> (ectopic) PMID:9409836; 4 more
- Cbl: Cbl<F165> (ectopic, somatic clone) PMID:11051547
- ci: ci<57> PMID:9023986; ci<1> PMID:9023986; ci<36> PMID:9023986; 8 more
- cic (capicua): cic<D49> (cell non-autonomous, ectopic, somatic clone) PMID:11861482; cic<4> PMID:28278156
- cni: cni<1> PMID:16396907
- cnk: cnk<k16314> PMID:9814705; cnk<k16314> PMID:9491068
- colt: colt<P> PMID:9409834
- coro: coro<ex11> PMID:15090595
- corto: corto<l1> (ectopic) PMID:21401930; corto<l1> (ectopic) PMID:24204884; corto<420> (ectopic, somatic clone) PMID:24204884; 2 more
- cos: cos<1> PMID:9244298
- cpw: cpw<1>
- crb: crb<11A22> (cell autonomous, somatic clone) PMID:16440003
- crc: crc<MI02300-GFSTF.1> (ectopic) PMID:34919148
- crol: crol<1ex15> (ectopic) PMID:10753511
- CSN1b: CSN1b<T12> (somatic clone) PMID:28619822; CSN1b<T942> (somatic clone) PMID:28619822
- CSN4: CSN4<null> (somatic clone) PMID:28619822
- CSN5: CSN5<null> (somatic clone) PMID:28619822; CSN5<null> (ectopic, somatic clone) PMID:18298797
- CSN8: CSN8<unspecified> (ectopic, somatic clone) PMID:18298797
- csw: csw<lf> (maternal effect) PMID:11014820; csw<lf>; csw<lf> PMID:20946983
- ctp: ctp<ins1> PMID:15020714; ctp<ins1> PMID:8628263
- Cul1: Cul1<EX> (somatic clone) PMID:28619822
- Cul3: Cul3<gft2> (somatic clone) PMID:15511641; Cul3<06430> (somatic clone) PMID:15511641
- cv: cv<70> PMID:15936330
- cv-2: cv-2<KO1> PMID:18539121; cv-2<KO2> PMID:18539121; cv-2<F1-42> PMID:18539121
- CycE: CycE<k02514>; CycE<05206>
- Dad (Daughters against dpp): Dad<j1E4> (ectopic) PMID:16648592; Dad<271-68> PMID:21790556; Dad<271-68> (ectopic) PMID:21790556
- dally: dally<06464>; dally<06464> PMID:10421372; dally<ΔP-301> PMID:8582281; 8 more
- dco: dco<S053813> PMID:10556065; dco<S139602> PMID:10556065; dco<i3-193> PMID:10556065; 3 more
- Delta: Delta<M1> (distal) PMID:10804180; Delta<K742R-HA> PMID:40050848; Delta<9P> PMID:11180964; 66 more
- dhm: dhm<1>
- Dipr: Dipr<1> PMID:6801435
- Dll: Dll<17> (somatic clone) PMID:9303541; Dll<17> (cell non-autonomous, somatic clone) PMID:9303541
- dlv: dlv<1>
- dop: dop<1> PMID:24803657
- dos (daughter of sevenless): dos<ΔPH.hs.2sev.GFP> PMID:10640704; dos<W104A.hs.2sev.GFP> PMID:10640704; dos<R31> PMID:8681385; 1 more
- Dp: Dp<a1> PMID:9271122
- dpp (decapentaplegic): dpp<hr27> PMID:6804094; dpp<Ubx.PL> (ectopic) PMID:9056776; dpp<FRT.f.αTub84B> (ectopic) PMID:7671794; 19 more
- dpy: dpy<unspecified> PMID:10837220
- drk: drk<R1> (ectopic) PMID:8162856; drk<KG03077> (ectopic) PMID:16648592; drk<k13809> PMID:9491068; 1 more
- ds: ds<1> PMID:26497083
- Dsor1: Dsor1<XS520> PMID:8722784
- dsr: dsr<M1> PMID:28305413
- dwg (deformed wings): dwg<7> PMID:4624778; dwg<1>
- dx (deltex): dx<1> PMID:9857191; dx<1> PMID:11810238; dx<1> PMID:16395579; 14 more
- E(spl)m8-HLH: E(spl)m8-HLH<1> PMID:7720583; E(spl)m8-HLH<1> PMID:10319720; E(spl)m8-HLH<K:CAACdel> PMID:9735368
- E(z): E(z)<A691G.αTub84B.EGFP> (adult stage, ectopic) PMID:37314226
- ebi: ebi<P7> PMID:10215623; ebi<E90> PMID:10215623
- eca: eca<1> (ectopic) PMID:15327786; eca<2> (ectopic) PMID:15327786
- EcR: EcR<k06210> PMID:10753511; EcR<k06210> (ectopic) PMID:10753511
- ed: ed<slH8> (increased number) PMID:11171342; ed<1X5> (somatic clone) PMID:15809032
- Egfr: Egfr<f2> (somatic clone) PMID:15766758; Egfr<E3> (increased number) PMID:11171342; Egfr<DN.hs> (heat sensitive) PMID:10572049; 39 more
- egh: egh<medley>
- Eip93F: Eip93F<4> PMID:22308414
- EK3-3: EK3-3<unspecified> PMID:11063697
- emc: emc<1> (ectopic, somatic clone) PMID:10804180; emc<1> (somatic clone) PMID:10804180
- en: en<Enci>; en<SF64> PMID:8849895; en<1> PMID:9023986; 6 more
- En(en)eg-1: En(en)eg-1<eg-1> PMID:8849895
- Ero1L: Ero1L<23T> PMID:18809725; Ero1L<GD3577> PMID:18809725; Ero1L<335QRS> PMID:18809725
- exr (extra venation): exr<1>
- fj: fj<d1> (cell autonomous, somatic clone) PMID:11112323; fj<p1> (ectopic) PMID:11112323; fj<p1> (ectopic) PMID:15986451; 2 more
- fliG: fliG<1>; fliG<2>
- fng: fng<80> (ectopic) PMID:7954826; fng<13> (ectopic) PMID:7954826; fng<52> PMID:9207795; 3 more
- frc: frc<NP0297> PMID:11533661
- ft: ft<k07918> PMID:9491068; ft<k07918> PMID:10842062; ft<k07918> (somatic clone) PMID:15652705; 3 more
- fu: fu<1> PMID:28305630; fu<1> PMID:9753679; fu<1> (ectopic, somatic clone) PMID:9858670; 23 more
- fw: fw<68>
- gammaTub23C: γTub23C<Pl-2>
- Gart: Gart<5> PMID:2108904; Gart<3> PMID:2108904; Gart<2> PMID:2108904; 5 more
- gbb: gbb<2> PMID:10353905; gbb<2> (ectopic) PMID:10353905; gbb<4> (ectopic) PMID:9636086; 9 more
- God60D (Godzilla at 60D): God60D<1> PMID:7867508
- Gprk2: Gprk2<Δ15> (heat sensitive) PMID:20844016
- grh: grh<FK2131> (ectopic) PMID:14706698; grh<IM> (ectopic, somatic clone) PMID:14706698
- Gug: Gug<35> (cell autonomous, somatic clone, increased number) PMID:16445904; Gug<Ubi-p63E.GFP> PMID:16445904; Gug<3333> (ectopic, somatic clone) PMID:15454535; 3 more
- H: H<hs.PM> PMID:9347918; H<P41> PMID:9347918; H<2> PMID:9428413; 10 more
- Hcf: Hcf<HR1> (ectopic) PMID:29588363; Hcf<HR1> (ectopic) PMID:22174740
- HDAC3: HDAC3<B> (ectopic) PMID:15454538
- heix: heix<k12401> PMID:9491068
- heph: heph<e2> (cell autonomous, somatic clone) PMID:12421697; heph<e1> (cell autonomous, somatic clone) PMID:12421697; heph<j11B9> (cell autonomous, somatic clone) PMID:12421697; 1 more
- hh: hh<Mrt> (ectopic) PMID:18713858; hh<Mrt> (ectopic) PMID:8575316; hh<Mrt> (increased number) PMID:11102373; 5 more
- hry (hairy): hry<1> (ectopic) PMID:7768184; hry<1> PMID:7768184; hry<1> (ectopic, somatic clone) PMID:10693810
- Hsepi: Hsepi<d12> PMID:24133213
- Hsp83: Hsp83<e6A> (ectopic) PMID:40063800
- hyx: hyx<EY06898> (somatic clone) PMID:16630820; hyx<2> (somatic clone) PMID:16630820
- ifx: ifx<eCO3> PMID:8913755; ifx<eAQ3> PMID:8913755
- im (interrupted margin): im<1>
- inv: inv<W> PMID:9729772; inv<unspecified> PMID:9729772; inv<E> (ectopic) PMID:9374402; 1 more
- Irk2: Irk2<G8696> PMID:22949619
- Jarid2: Jarid2<EY02717-REV> (ectopic) PMID:21146519
- jing: jing<22F3> (ectopic, somatic clone) PMID:16510782; jing<unspecified> (somatic clone) PMID:16510782; jing<22F3> (cell non-autonomous, somatic clone) PMID:16510782; 1 more
- ke: ke<1>
- kis: kis<61C> (ectopic, somatic clone) PMID:21146514; kis<165A1> (ectopic, somatic clone) PMID:21146514; kis<1> (ectopic, somatic clone) PMID:21146514; 4 more
- kn: kn<KN4> (cell non-autonomous, ectopic, somatic clone) PMID:10654600; kn<col-1> PMID:10375526; kn<+m5> PMID:10375526; 10 more
- kni: kni<hs.PR> (heat sensitive) PMID:9753669; kni<hs.PR> (ectopic, heat sensitive) PMID:9753669
- krz: krz<unspecified> (ectopic, somatic clone) PMID:16284625
- kuz: kuz<k01405> (somatic clone) PMID:9428413; kuz<H143> (somatic clone) PMID:9428413
- l(1)16Fb: l(1)16Fb<1> PMID:2116353
- l(1)16Ff: l(1)16Ff<2288> PMID:2116353
- l(2)28Aa: l(2)28Aa<2> PMID:2108904; l(2)28Aa<1> PMID:2108904
- l(2)gd1: l(2)gd1<d7> (somatic clone) PMID:12648493
- l(2)gl: l(2)gl<4w3> (somatic clone) PMID:11493541; l(2)gl<4> (somatic clone) PMID:11493541
- l(2)k00224: l(2)k00224<k00224> PMID:9491068
- l(2)k07822: l(2)k07822<k07822> PMID:9491068
- l(2)k08407 (lethal (2) k08407): l(2)k08407<k08407> PMID:9491068
- l(2)k09931: l(2)k09931<k09931> PMID:9491068
- l(3)95Ee: l(3)95Ee<4454> (somatic clone)
- l(4)102CDj: l(4)102CDj<2>; l(4)102CDj<1>
- lqf (liquid facets): lqf<FDD9> (heat sensitive) PMID:10725248; lqf<1227> (somatic clone) PMID:15469974
- M(3)96CF: M(3)96CF<2>
- Mad: Mad<UAS.cNa> PMID:18820452; Mad<SDVD.UAS> PMID:18820452; Mad<6> PMID:9258679
- mam: mam<unspecified> (somatic clone) PMID:9136017; mam<N97> PMID:7720583; mam<KE372> PMID:28305666
- MAN1: MAN1<ΔC> (ectopic) PMID:20036230; MAN1<Δ81> PMID:18723885
- meg: meg<1>
- Mer: Mer<3> PMID:11404331
- MESK2: MESK2<k05623> PMID:9491068
- mib1: mib1<L53> (somatic clone) PMID:15930117
- Mkp3: Mkp3<M76-R2b> (ectopic) PMID:15704110; Mkp3<P3> (ectopic) PMID:14701731; Mkp3<M76-M> (ectopic) PMID:15704110; 1 more
- ml: ml<1>
- Mlf: Mlf<Δ5-3> (ectopic) PMID:17121541; Mlf<ΔC1> (ectopic) PMID:17121541
- Mo25: Mo25<00274> (somatic clone) PMID:15975907
- mop (myopic): mop<T612> (somatic clone) PMID:18434417
- mor: mor<5> (ectopic) PMID:21146519; mor<3> (ectopic) PMID:21146519; mor<6> (ectopic) PMID:21146519; 1 more
- mora: mora<4437> (somatic clone)
- Mp: Mp<f07253> PMID:21477650
- Myb: Myb<1> (maternal effect); Myb<1> PMID:9512517
- mys (myospheroid): mys<8> (ectopic) PMID:10753511; mys<11> (somatic clone) PMID:2340808; mys<10> (somatic clone) PMID:2340808
- N (Notch): N<l1N-B> (somatic clone) PMID:8565848; N<55e11> (adult stage, ectopic) PMID:26355680; N<55e11> (adult stage) PMID:26355680; 87 more
- Nct (Nicastrin): Nct<R46> (somatic clone) PMID:11781576; Nct<A7> (somatic clone) PMID:11782315; Nct<agro> (somatic clone) PMID:11782316
- net: net<unspecified> (ectopic) PMID:9753679; net<Z14> (ectopic); net<383> (ectopic) PMID:11404331; 18 more
- neur: neur<A101> (ectopic, somatic clone) PMID:10970873; neur<11> PMID:7720583
- nmo: nmo<adk1> (ectopic) PMID:11231065; nmo<adk2> (ectopic) PMID:11231065; nmo<DB> (ectopic); 4 more
- nord: nord<22A> (ectopic) PMID:35037619; nord<MI06414> (ectopic) PMID:35037619
- Np: Np<1> PMID:17246819
- Nplp1: Nplp1<EY11089> PMID:26440503
- Nrx-IV: Nrx-IV<711> PMID:8978610; Nrx-IV<14> PMID:8978610; Nrx-IV<575> PMID:8978610; 2 more
- O-fut1: Ofut1<4R6> (somatic clone) PMID:12917292; Ofut1<SH2260> (somatic clone) PMID:12909620
- ob: ob<1>
- obk: obk<1> PMID:11806638
- osa: osa<308> (cell autonomous, somatic clone) PMID:19306864
- Ostgamma: Ostγ<Δ239> (somatic clone) PMID:29959918
- Pal1: Pal1<ta-1>
- par: par<X1122> (maternal effect) PMID:6809528
- Pcif1: Pcif1<EY11352> (ectopic) PMID:18202376
- PDZ-GEF: PDZ-GEF<3> (ectopic) PMID:16573734
- Pearl: Pearl<1> (heat sensitive)
- Pfas: Pfas<3> PMID:2803228; Pfas<2> PMID:2803228; Pfas<5> PMID:2803228; 3 more
- Pkc53E: Pkc53E<EY14093> (ectopic) PMID:22132213
- Pkn: Pkn<k11209> (ectopic) PMID:24531729; Pkn<rG232> (ectopic) PMID:24531729; Pkn<k06808> (ectopic) PMID:24531729
- pnr: pnr<VX9> PMID:8807299
- PolG1: PolG1<unspecified> PMID:10471707
- polybromo: polybromo<EY14080> (ectopic) PMID:21146519; polybromo<EY14730> (ectopic) PMID:21146519
- Poxn: Poxn<hs.PN> PMID:9183748
- Ppat-Dpck: Ppat-Dpck<43> (ectopic)
- Ppcs: Ppcs<1> (ectopic)
- Prosbeta2: Prosβ2<1> (ectopic, heat sensitive) PMID:15238521
- Prosbeta6: Prosβ6<1> (ectopic, heat sensitive) PMID:15238521
- Psn: Psn<M139V.PEPC.L> PMID:16713961; Psn<H163R.PEPC.L> PMID:16713961; Psn<A79V.PEPC.L> PMID:16713961; 7 more
- psq: psq<E39> PMID:8557044; psq<D91> PMID:8557044; psq<F112> PMID:8557044; 1 more
- ptc: ptc<6D> PMID:7588069; ptc<9> PMID:8306973; ptc<G20> PMID:8306973; 6 more
- pum: pum<01688> (ectopic) PMID:22514614; pum<7> (ectopic) PMID:22514614
- put: put<10460> PMID:9504926; put<62> PMID:9504926; put<135> PMID:8681806; 10 more
- px: px<72> (ectopic, somatic clone) PMID:9392517; px<72> (ectopic, somatic clone) PMID:10072780; px<M3> PMID:28305413; 11 more
- Pxd: Pxd<i1del> (ectopic) PMID:40063800
- r (rudimentary): r<58a>
- Rabex-5: Rabex-5<ex42> PMID:20655224
- RacGAP84C: RacGAP84C<hs.PG> PMID:9076677
- Raf: Raf<7> (ectopic) PMID:8162856; Raf<F22.hs> (heat sensitive) PMID:10572049; Raf<F22.hs> (ectopic, heat sensitive) PMID:10572049; 2 more
- Rala: Rala<G0138>
- Ras64B: Ras64B<Act5C.PC> (ectopic) PMID:9056776
- Ras85D: Ras85D<ΔC40B> (somatic clone) PMID:11861482; Ras85D<e2F> PMID:8162856; Ras85D<e2F> (ectopic) PMID:8162856; 3 more
- RasGAP1: RasGAP1<rI533> PMID:1547500; RasGAP1<sxt-BJ61> (ectopic) PMID:9178011; RasGAP1<B2> PMID:1547500; 1 more
- rasp: rasp<T392> (somatic clone) PMID:16459296
- Rbsn-5: Rbsn-5<34> (somatic clone) PMID:20534670
- reticulated: reticulated<1>
- rg: rg<unspecified> PMID:12072466
- rho (rhomboid): rho<hs.PSt> (ectopic, heat sensitive) PMID:7956834; rho<Stg> PMID:8504935; rho<Stg> PMID:10072780; 29 more
- rl: rl<Sem.S.UAS> (increased number) PMID:12810595; rl<Sem> (increased number) PMID:11171342; rl<Sem> (increased number) PMID:12810595; 30 more
- RpS10b: RpS10b<1> PMID:16576931
- rub: rub<48d>
- Ruf: Ruf<1>
- rumi: rumi<Δ26> (somatic clone, heat sensitive) PMID:21949356; rumi<44> PMID:18243100; rumi<44> (somatic clone, heat sensitive) PMID:21949356
- Rw: Rw<1>
- S: S<X155> (germline clone) PMID:10331978
- S6kII: S6kII<D1> (ectopic) PMID:16763554
- Sara: Sara<12> PMID:17110576; Sara<1>; Sara<12> (ectopic) PMID:17110576
- sax: sax<Q263D.UAS.Tag:HA> PMID:19013143; sax<KG07525> (ectopic) PMID:16648592; sax<4> (ectopic) PMID:9006069; 2 more
- sbb: sbb<6> (ectopic, somatic clone) PMID:11092812
- scb: scb<1> (dorsal, somatic clone) PMID:12835400
- sct: sct<1>
- sd: sd<6> PMID:1706292; sd<2> PMID:1706292; sd<ry+> PMID:1706292; 5 more
- Ser: Ser<Bd-3rev7A> PMID:9071590; Ser<Bd-3rev2A> PMID:9071590
- sg: sg<1>
- sgg: sgg<M11> (ectopic, somatic clone) PMID:1644220
- shep (alan shepard): shep<BG00836> (ectopic) PMID:24931409
- shf (shifted): shf<2>
- shn: shn<2> (cell autonomous, somatic clone) PMID:11071762; shn<zf4.5> (ectopic) PMID:38344065; shn<zf1.2> (ectopic) PMID:38344065; 3 more
- sl: sl<1> (ectopic) PMID:9811587; sl<3> (ectopic) PMID:9811587; sl<7> (ectopic) PMID:12807776; 9 more
- sll: sll<7E18> (ectopic, somatic clone) PMID:12853478
- slmb (supernumerary limbs): slmb<26> (ectopic, somatic clone) PMID:10781936; slmb<1> (somatic clone) PMID:10557210
- SMC3: SMC3<1> (ectopic, somatic clone) PMID:22563761
- smo: smo<3> (ectopic, somatic clone) PMID:12702686; smo<1> (ectopic) PMID:9374402; smo<1> PMID:9374402
- Smox: Smox<F4> (ectopic, somatic clone) PMID:28315837
- sno (strawberry notch): sno<71e3> (heat sensitive) PMID:8287794; sno<1>; sno<71e3> PMID:9171377; 3 more
- Snoo: Snoo<GS-C517T> (ectopic) PMID:17289352
- Snr1: Snr1<E1> (ectopic) PMID:15013794; Snr1<E1> (ectopic) PMID:15454538; Snr1<E1> (ectopic, heat sensitive) PMID:21146519
- sog: sog<EP7> PMID:12835400; sog<P1> PMID:9012523; sog<EP7> (ectopic) PMID:12835400
- Sos (Son of sevenless): Sos<34Ea-7> (ectopic) PMID:8162856; Sos<x122> (ectopic) PMID:8162856; Sos<x122> PMID:8162856; 8 more
- sotv: sotv<44> (somatic clone) PMID:14998928
- spen: spen<poc231> (somatic clone) PMID:15596016; spen<poc361> (somatic clone) PMID:15596016; spen<poc361> (ectopic, somatic clone) PMID:15596016; 1 more
- spin: spin<Δ2b> (increased number) PMID:15998804
- Sps1 (Selenophosphate synthetase 1): Sps1<k11320> PMID:9491068; Sps1<k11320> PMID:9491069
- spw: spw<1>
- Stat92E: Stat92E<HJ> PMID:8608596; Stat92E<HJ> (ectopic) PMID:8650180; Stat92E<HJ> (ectopic); 1 more
- step: step<k08110> PMID:23549788
- sty: sty<S88> PMID:10089881; sty<S73> PMID:10089881; sty<S73> PMID:21439629; 1 more
- Su(dx): Su(dx)<4> PMID:9832525; Su(dx)<32> PMID:10353900; Su(dx)<56> PMID:9832525; 4 more
- Su(fu): Su(fu)<LP> PMID:9874371
- Su(H): Su(H)<k07904> PMID:9491068; Su(H)<2> PMID:8787746
- Su(var)3-3: Su(var)3-3<ΔN> (ectopic) PMID:21205864
- svs: svs<1>
- sw: sw<1> PMID:24803657; sw<1> PMID:12454067; sw<16>
- sxc: sxc<H537A> (ectopic) PMID:29588363
- tay: tay<EP-866-Rev34> (ectopic, somatic clone) PMID:24348264; tay<EP-866-Rev40> (ectopic, somatic clone) PMID:24348264
- te: te<1>
- thv: thv<1>
- thvd: thvd<1>
- Timp: Timp<28> (cold sensitive) PMID:10961449
- tkv: tkv<TAJ3> (ectopic) PMID:18816840; tkv<8> PMID:9056776; tkv<8> PMID:7720583; 20 more
- ton: ton<1>
- trb: trb<1>
- trx (trithorax): trx<E2> (ectopic) PMID:24204884
- Tsc1 (Tsc1): Tsc1<149> (somatic clone); Tsc1<455> (somatic clone)
- tsh (teashirt): tsh<A3-2-66> (ectopic) PMID:16648592
- ttv: ttv<63> (somatic clone) PMID:14998928
- twg: twg<1>
- tx: tx<MB03174> (ectopic) PMID:21215259
- Uba1: Uba1<B1> PMID:23382794; Uba1<B1> (ectopic) PMID:23382794
- Ubx: Ubx<hs.PG> (somatic clone, heat sensitive) PMID:10654604; Ubx<IRES.ABXSS> PMID:8631252; Ubx<Cbx-1>
- upw (upward): upw<1>
- Utx (Utx histone demethylase): Utx<f01321> PMID:20212086
- v(3)03699: v(3)03699<03699>
- Va: Va<1>
- ven (venation): ven<1>
- Vha100-1: Vha100-1<1> (ectopic, somatic clone) PMID:32754202
- vn: vn<UAS.cSa> (ectopic) PMID:15238521; vn<1> (adult stage) PMID:26963612; vn<M1> PMID:7720583; 4 more
- vnl: vnl<1>
- Vno: Vno<1> PMID:10607562
- vvl: vvl<GA3> PMID:7588073; vvl<GA3> PMID:7720583; vvl<Zm> PMID:7720583; 3 more
- wap: wap<1>; wap<2>; wap<3>
- wds: wds<1> PMID:4624778; wds<5> PMID:4624778
- wmd: wmd<pter-exc6> PMID:18245854; wmd<pter-exc3> PMID:18245854; wmd<pter-2-4> PMID:18245854; 10 more
- Wnk: Wnk<EY18> (ectopic, somatic clone) PMID:23383144
- y: y<IR4> PMID:2550903; y<IR5> PMID:2550769; y<IR3> PMID:2550903; 3 more
- zip: zip<mhc-c2.1> (somatic clone) PMID:20599890
- Zw10: Zw10<3> PMID:4624778; Zw10<5> PMID:4624778; Zw10<4> PMID:4624778; 4 more

Further genes annotated to more specific terms (112):
wg, mod(mdg4), D, Dhc16F, Sulf1, nub, Hsc70-4, wtw, dachs, Taf1, spict, Rab23, pur1, Oce, lfl, pb, elA, zfh2, Dlish, Dys, vg, magu, Prat, wdl, fbl,
Pten, Dg, hiw, telegraph, ex, elB, lace, Gp150, rn, tara, svr, tt, vri, Paics, sh-5, Shc, W36, Moe, Med, Sarm, Hipk, Dd, Lg, tou, Art1,
std, dbr, cg, ltl, pubescent, sc, apx, Vein-dominant, alphaCOP, Efr, Prl, hth, 14-3-3epsilon, tetra, wdn, scal, E(Egfr)B56, Cdc42, cv-d, costakink, gro, kek5, app, Su(z)2, pg,
fs(1)N, M(3)80, cv-c, shi, vli, tok, Pcl, tant, flw, gfr, Gyc76C, M(3)69E, RYBP, thb, EloB, tr261, ab, dve, und, salm, defl, shams, E(Mer)IIIa, nac, wls,
Branchlet, Pka-C1, ara, if, scrt, Psc, sbs, IP3K2, al, Dr, chic, jumu

Phenotype: wing vein
Wing veins are epidermal sclerotizations above hemolymph lacunae that run between the dorsal and the ventral wing surfaces and carry trachea and nerves. The two-dimensional pattern of wing veins is the result of the cuticular differentiation of stripes of epidermal cells on the wing blade, which can be contrasted with the two-dimensional pattern of sensory organs derived from discrete cells.
Identifier: FBbt:00004751
Parent terms: is a cuticular specialization; part of wing blade
Child terms with annotated genes: crossvein (103); longitudinal vein (154)
